Translation Factors(Homo sapiens)
Homo sapiens, Harmonizome dataset WikiPathways Pathways 2014

Link: http://www.wikipathways.org/instance/WP107_r78489
Set type: pathway

Genes (60):
CLUH, EEF1A1, EEF1A2, EEF1B2, EEF1D, EEF1G, EEF2, EEF2K, EIF1, EIF1AX, EIF1AY, EIF2AK1, EIF2AK2, EIF2AK3, EIF2B1, EIF2B2, EIF2B3, EIF2B4, EIF2B5, EIF2S1, EIF2S2, EIF2S3, EIF3A, EIF3B, EIF3C,
EIF3D, EIF3E, EIF3F, EIF3G, EIF3H, EIF3I, EIF3J, EIF4A1, EIF4A2, EIF4B, EIF4E, EIF4EBP1, EIF4EBP2, EIF4EBP3, EIF4G1, EIF4G3, EIF4H, EIF5, EIF5A, EIF5B, EIF6, ETF1, GSPT2, MIR1248, MIR3654,
PABPC1, PAIP1, SNORA4, SNORA41, SNORA48, SNORA63, SNORA67, SNORA81, SNORD10, SNORD2
